# intermediate filament bundle assembly

Organism: Rattus norvegicus
Source: Gene Ontology annotations
Aspect: biological process
Evidence codes: IBA biological aspect of ancestor; IEA electronic annotation; IGI genetic interaction; ISO sequence orthology; ISS sequence or structural similarity

The formation of the bundles of intermediate filaments. Intermediate filament-associated proteins (IFAPs) cross-link intermediate filaments with one another, forming a bundle or a network, and with other cell structures, including the plasma membrane. The organization of intermediate filaments and their supportive function in various cells types depends in large part on their linkage to other cell structures via IFAPs.

Genes annotated directly (9):
- Nefl (neurofilament light chain): acts upstream of or within, ISO | involved in, ISO
- Nefm (neurofilament medium chain): acts upstream of or within, ISO
- Krt14 (keratin 14): involved in, ISS; ISO
- Nefh (neurofilament heavy chain): acts upstream of or within, ISO | involved in, IGI with UniProtKB:P08551 PMID:11034913; IBA
- Bbln (bublin coiled coil protein): involved in, ISO
- Eppk1 (epiplakin 1): involved in, IBA; ISO
- Pkp2 (plakophilin 2): involved in, IBA; ISO
- Pkp1 (plakophilin 1): involved in, IEA; ISO
- Krt17 (keratin 17): involved in, IEA

Identifier: GO:0045110
Parent terms: is a cellular component assembly; is a intermediate filament organization
Child terms with annotated genes: neurofilament bundle assembly (3)
